Relations of Homo sapiens SLC9A6 in curated interaction databases, through Pathway Commons

SLC9A6 interacts with ALDH3A2 (IntAct/BioGRID) [PMID 28514442, 33961781]; ALDH3B1 (IntAct/BioGRID) [PMID 28514442, 33961781]; CANX (BioGRID) [PMID 35271311]; CDK20 (IntAct/BioGRID) [PMID 28514442, 33961781]; CFTR (HPRD) [PMID 11707463]; CLGN (BioGRID) [PMID 33961781]; CMTM5 (BioGRID) [PMID 33961781]; COA1 (IntAct/BioGRID) [PMID 28514442, 33961781]; DNAJC30 (IntAct/BioGRID) [PMID 28514442, 33961781]; ELAVL1 (BioGRID) [PMID 19322201]; FGFR2 (IntAct/BioGRID) [PMID 28514442]; FKRP (IntAct/BioGRID) [PMID 28514442, 33961781]; FNDC4 (IntAct/BioGRID) [PMID 26186194, 28514442, 33961781]; FUT8 (IntAct/BioGRID) [PMID 28514442, 33961781]; GALNT14 (BioGRID) [PMID 33961781]; IFNGR1 (IntAct/BioGRID) [PMID 28514442, 32296183, 33961781]; KIR2DL4 (BioGRID) [PMID 33961781]; LGALS3 (IntAct/BioGRID) [PMID 26186194, 28514442, 33961781]; LGALS8 (IntAct/BioGRID) [PMID 26186194, 28514442, 33961781]; LGALS9 (IntAct/BioGRID) [PMID 26186194, 28514442, 33961781]; LGALS9B (BioGRID) [PMID 33961781]; MAN2A2 (IntAct/BioGRID) [PMID 28514442, 33961781]; MAP1LC3B2 (IntAct/BioGRID) [PMID 28514442, 33961781]; MBLAC2 (IntAct/BioGRID) [PMID 28514442, 33961781]; PLD6 (IntAct/BioGRID) [PMID 28514442, 33961781].
SLC9A6 interacts with POMGNT2 (IntAct/BioGRID) [PMID 28514442, 33961781]; RAC3 (IntAct/BioGRID) [PMID 28514442, 33961781]; RELL2 (IntAct/BioGRID) [PMID 28514442, 33961781]; SERINC1 (IntAct/BioGRID) [PMID 28514442, 33961781]; SHBG (HPRD) [PMID 15862967]; SLC19A2 (IntAct/BioGRID) [PMID 28514442, 33961781]; SLC1A5 (BioGRID) [PMID 33961781]; SLC22A9 (IntAct/BioGRID) [PMID 28514442, 33961781]; SLC31A2 (BioGRID) [PMID 33961781]; SLC39A8 (IntAct/BioGRID) [PMID 28514442, 33961781]; SLC9A7 (IntAct/BioGRID) [PMID 28514442, 33961781]; SPCS1 (BioGRID) [PMID 33961781]; TBC1D32 (IntAct/BioGRID) [PMID 28514442, 33961781]; TLCD2 (BioGRID) [PMID 33961781]; TMEM164 (IntAct/BioGRID) [PMID 28514442]; TMEM87A (IntAct/BioGRID) [PMID 28514442]; VAT1L (BioGRID) [PMID 33961781]; VSIG1 (BioGRID) [PMID 33961781]; YIPF3 (IntAct/BioGRID) [PMID 28514442]; YIPF6 (BioGRID) [PMID 33961781].